Compound: MENATETRENONE
Species: Homo sapiens
Database: Probes & Drugs

Targets (13):
- ADORA3 (adenosine A3 receptor): biochemical pActivity 5.33
- DRD3 (dopamine receptor D3): biochemical pActivity 5.54
- FBXO3 (F-box protein 3): biochemical pActivity 4.8
- FFP: biochemical pActivity 4.1
- HTR1A (5-hydroxytryptamine receptor 1A): biochemical pActivity 4.65
- MAPK1 (mitogen-activated protein kinase 1): biochemical pActivity 5.3
- MAPT (microtubule associated protein tau): biochemical pActivity 4.65
- PDE3A (phosphodiesterase 3A): biochemical pActivity 5.29
- PDE4A (phosphodiesterase 4A): biochemical pActivity 5.07
- PGR (progesterone receptor): biochemical pActivity 4.87
- PTGS1 (prostaglandin-endoperoxide synthase 1): biochemical pActivity 5.49
- SNCA (synuclein alpha): biochemical pActivity 4.82
- TGR: biochemical pActivity 4.5
